Organism: Schizosaccharomyces pombe
Source: PomBase single-locus phenotype annotations

Genes whose perturbation gives this phenotype (1):
- nab2 (poly(A)-binding protein Nab2): nab2::kanMX6 (disruption, Null, transcript expression level) PMID:24081329

Phenotype: normal nuclear mRNA catabolic process
A cellular process phenotype observed in the vegetative growth phase of the life cycle in which an RNA catabolic process that degrades mRNA encoded in the nucleus is normal (i.e. indistinguishable from wild type).
Identifier: FYPO:0002939
Synonyms: normal nuclear mRNA breakdown; normal nuclear mRNA catabolic process during vegetative growth; normal nuclear mRNA catabolism; normal nuclear mRNA degradation; normal nuclear-transcribed mRNA catabolic process
Parent terms: is a normal cellular process during vegetative growth; is a cellular metabolism phenotype during vegetative growth
